Organism: Schizosaccharomyces pombe
Source: Gene Ontology annotations
Aspect: molecular function
Evidence codes: IBA biological aspect of ancestor; IEA electronic annotation; ISO sequence orthology; ISS sequence or structural similarity

Genes annotated directly (2):
- SPOM_SPAC806.06C: enables, IEA; ISO; ISS; IBA
- SPOM_SPAC694.03: enables, IEA; ISS; IBA

GO term: nicotinamide-nucleotide adenylyltransferase activity
Catalysis of the reaction: beta-nicotinamide D-ribonucleotide + ATP + H+ = diphosphate + NAD+.
Identifier: GO:0000309
Synonyms: ATP:nicotinamide-nucleotide adenylyltransferase activity
Parent terms: is a adenylyltransferase activity
